ZNF211
Homo sapiens, Harmonizome dataset JASPAR Predicted Human Transcription Factor Targets 2025

zinc finger protein 211. This gene encodes a protein containing a Kruppel-associated box domain and multiple zinc finger domains. This protein may play a role in developmental processes. Alternative splicing results in multiple transcript variants. [provided by RefSeq, Mar 2014] (NCBI Entrez Gene Database, 10520)

Link: https://ncbi.nlm.nih.gov/gene/10520
Set type: transcription factor
Association: target gene-transcription factor associations predicted using known transcription factor binding site motifs
Measurement: association by computational motif search

Genes (1371):
CTSC OR11H4 CEP97 ITGA10 CST8 ZNF750 DCDC2 OR4S1 API5 NFATC4 ZNF317 COPS2 SMG8 UBE2QL1 AMN SELENOP H4C15 H3C7 BUB1B-PAK6 FGD3 CRTAM PLSCR5 FDCSP OR6Y1 CYBB
PCDHA11 AKR1C1 PPP4R4 PMEL TFEC KISS1 RPE65 ST6GALNAC3 KLRF1 OR5L1 FGF7 CD163L1 ICOS MRPL54 GPR22 OR5K3 PPP3R1 CD163 RAB5B ARMCX5 MAGEB18 SPDYE8 SLC38A1 DCAF8L2 AGAP3
CFH CARD18 CCAR1 LPL ADH7 KRTAP22-1 PLPPR2 COL19A1 TRPC6 OR2T5 GPR183 UQCRC2 TNFSF8 OR4K14 GPR65 IFNW1 EQTN FGB OR8J2 OR5K2 IL17B EPYC CHRM2 KRTAP2-2 LPA
VPS45 FAM110B OR2AK2 VCX3B SRFBP1 OR2L2 OR2T12 SPINT4 LRRC70 OR2L5 MAN2A2 VCY1B PLA2G4A OPN1MW3 OR51A7 UGT3A1 CLEC1B MCCC2 TRIM43 MAPK6 PPIAL4H EIF2S3B TECRL VXN WASH8P
GLYAT DAZL OR2T2 GMNC MYOZ2 KRTAP19-5 TRIT1 ADGRF4 LILRB1 SLCO1B1 IGSF1 OR6C3 CATSPERT PDCD6IP ZNF614 ANKFN1 PPIAL4E PPIAL4D PPIAL4G SLC60A2 VCX SHOC2 UGT2B10 KLHL28 ENAM
UBXN4 RAB2A OR5M11 NAXE SLAMF7 AGXT MSR1 OR7E24 GEN1 TBC1D3I INPP1 SSBP1 OR4Q2 FBXW2 OR10H3 SCN1A GUCY2D LIPI TBC1D3G DUT-AS1 EFCAB13 EHF PCDHB5 PRR23D2 VWA5A
MDFIC OR56A1 OR10D3 SPARCL1 BTN3A2 NME9 LRRIQ3 FPGT FPGT-TNNI3K ZWILCH PTP4A1 MAGEA8 RGL4 MTERF2 AKR1E2 ERBIN CCDC54 KRTAP24-1 OR4C16 OR13C4 SMARCAD1 SOD3 OR5B12 OR2F1 OR13F1
SPINK1 PTPRB ZNF543 CHGA TMEM17 BAALC SLC17A1 SCN2A GKAP1 PTCHD4 ZNF333 OR8I2 CNGB3 CGN SMAD1 CSN1S1 SPINK5 ZNF691 ZNG1B C1D LIPF SLC14A2 UBAP1L DUSP21 FBXL5
ZBED11 OR8B3 OR2L13 TUBA8 OR1B1 KRT34 FOXG1 NT5C1B-RDH14 SPANXA2 AKR1C4 MRLN CLEC7A RAB40A RNF125 SNX6 CYLC1 TIMD4 UCHL1 C1QTNF7 ZSCAN26 JPT1 CPB2 CHST11 NIF3L1 KRTAP2-3
CFHR2 ZBTB10 PI3 SLC36A1 DDX59-AS1 ASCL5 OR4C6 CRYGC SYNPR RRAGB NPIPB3 NPIPB4 HIGD1B SPANXN3 GGA2 ZSCAN16 LIPM DIO2 ASDURF TRIM59 RHOJ YTHDC2 OR2T11 OR52A5 MACROD2
HEATR3 CD1C COL4A6 SCAF1 GOLGA1 ZFAND6 OR2T10 TMEM52B OR5B3 DCAF11 OR6N1 SPRR2G NCOR1 FMNL2 GFM1 TMPRSS11F MAPRE2 MRAP CABS1 OR5V1 LIPH OR51T1 MUC7 GOSR2 ERMN
BTK RPL36A GPX5 CD200R1 GJB3 OR51G2 AKAP17A FOXR1 OR13D1 MBD3L2 DDX18 TTLL3 AFF1 HAO1 OR13C8 ZNF701 TRHDE FAM216A RSPH14 IL17F ENSA FKBP1C SPMIP9 KRTAP8-1 COG6
ADAM18 MYH15 IFNAR1 TMEM144 DEFB130A DEFB130B DNAJC12 NBPF6 ETDC OR2L3 AMELX SNTB2 PSMA3 NECAP1 ZNF211 RGS21 KRT28 IL12B TEX264 QPCT OR5AC2 OTOL1 CCDC149 SERF1A SERF1B
L3MBTL3 COX7A2 BRS3 ICE1 OR10X1 PCDHGA2 CABCOCO1 KRTAP19-7 DDHD2 SMIM42 OR4A15 DEFB127 MSS51 CILP CFAP54 SCML4 ISG20 SDC2 SPMIP7 RIOK3 ZNF575 DIDO1 ZNF883 ZNF430 PTS
ATXN7L3B DEFB116 CYP1A2 LYZL4 LUM CCL23 SH3YL1 TMOD3 DRD3 MLPH DTHD1 CYB5R5 OR6K2 CLCA4 KCTD3 ITIH4 ALS2 LRTM3 CCDC177 KGD4 SLC5A12 H2AC11 MMP12 METTL25 UBQLN2
TCEAL6 SAMD3 TMEM200A TCEAL9 DDX56 TMEM178A OR5AS1 ANKEF1 USH2A PREX2 YIPF1 SCG3 GOLT1A OR7G3 TMLHE UBE2E3 OR5M9 NEUROD2 RPL36A-HNRNPH2 NBDY CD82 ACSL5 HNRNPA1L3 RHOB UFM1
TRIM42 PLXNA4 TCTN2 KERA FSBP IARS1 PCDHA5 CYP7A1 ETFA MAGED2 ACRV1 CA3 LPAR6 EVI2A OR4D5 TM4SF20 TRIM48 RAD17 WBP11 IL13RA2 C1QBP FMC1-LUC7L2 BBX SGPP2 UGT2A1
ASB11 ITCH MAGEC3 PLEKHS1 PHLDB2 NTM ASIC5 ESCO2 OR4C15 CDH20 PCDHGB6 NAALADL2 TAS2R19 HSFY2 OR51E2 OR51C1 DEFB134 GCNT1 PLEKHM3 LMOD2 ZNF23 FGFBP2 NFRKB IVD OR6C1
LMO3 SLC22A9 TMED10 LYG1 SERPINB13 AMTN IL22 FLG2 OR4C11 PACRGL OR5D13 ZNF275 HJV PCDHB12 GALNT3 OR8B2 LACC1 PEX19 BABAM2 TXLNB ABHD14A CLEC10A SRPRB CUTC CSTA
UGT8 PSMG4 PNLIP SREK1IP1 COMMD10 DYNC2LI1 RAC2 SNX24 TRIM6-TRIM34 GPHRA COQ8A SERPINA2 CDC7 PCDHA4 OR4N4 OR4N4C PYDC5 OR8U1 MACC1 GOLGA8B OR51B6 CETP ODAM MYOT OR4D1
RARS1 CRISP1 ZBTB40 OR2C3 MTRFR DGKQ IDUA HOXD10 PLGLB2 PRKAR1A SPATA31A1 KRTAP19-4 KLRC3 TTC39C TCEAL4 ELMO2 TRIM51 MAP4K2 CALHM5 IARS2 DSPP OR5L2 THSD1 TEX50 CD40LG
FMO4 EFCAB3 CHI3L1 G3BP2 RETN PPIL3 MTMR1 PRR15L CBY3 OR8D2 KRTAP19-1 PLS1 B9D1 MAPK7 CFHR1 MTR CCR2 OR52N4 MRPL37 TRAPPC8 ZNF215 SULT2A1 CRYGS PALLD ANGPTL7
GUCA1ANB-GUCA1A GLOD4 MRM3 UBXN10 SHROOM3 KLRC4-KLRK1 ZNF679 PHF6 PHF24 LRP10 MGA RPL21 FPR2 OR10V1 WRAP53 RBMS3 LRIT3 PPEF2 SPDYE3 SPDYE13 UGT2B7 CST7 ALDH8A1 SPDYE11 SPDYE17
SPDYE12 SCARB2 NENF CSE1L HSPB8 COL4A5 CENPF DTNA CHURC1 MKKS RPL4 LMNTD1 OR2M4 COL5A2 NLRP1 KICS2 TSACC JADE1 AATF KAT14 HOXD11 RPS21 ZNF606-AS1 SAXO5 BCKDHA
THSD4 CLIP4 MITF UBD LGSN ZNF284 NPFFR2 OR52D1 SSX4 IL2RG GOLT1B RECQL FBF1 TMSB15C ADIPOR2 CRIM1 BDNF GUCY1B1 SARS1 TUBA4B HMBOX1 INTS9 PROKR1 EMB SKIC3
PIN4 OR4Q3 CHIC1 NLGN3 LDHB PDE11A ADGRL2 AK4 SPACA3 UNC45A IDO1 ANTXR2 OR2B8 LRRC53 OR2J2 LGALS14 RIPPLY2 GNAO1 CFAP65 MAS1L BPY2C LCA5 CXCL13 DDR1 CYP2C9
BRINP3 BAZ2B MYH13 KRT84 TBC1D3 TBC1D3B TBC1D3L EFCAB5 DPH3 TLR4 ABCC2 PPIH CCR6 DSG4 PRRC2C FKBP14 RMDN2 JAM3 OR2V2 VCX3A YIPF4 VGLL1 NUP107 PCDHB13 NCOA3
SMIM19 SEC16B HIF1AN CFAP74 BIVM-ERCC5 BIVM POGLUT2 CCR8 OR5D3 PRKG2 HSPA5 ZNF396 ARMCX5-GPRASP2 PCDHB6 CYTIP OR2J1 TMOD1 ANGPTL5 HORMAD1 PPP1R42 SLC39A9 CD70 GGCT MCM10 TTC14
SUCO DHRS11 IDS ZNF735 CRX SLC16A9 ODF2L DEFB114 BDH2 OVCH1 PEX39 POU2AF2 CHRNA1 CCR5AS OCM2 SLC25A26 SSPN P2RY14 TENT2 LCE1B TASOR2 HSPA12A TAC4 OR8K3 OR10G9
OR51Q1 TOPAZ1 CCDC18 TMEM209 KAT5 SPRR3 RNGTT ZFHX2 THTPA BPHL MBD3L5 ANKRD36C FUT5 UTS2 ANO6 ZNF718 ZNF92 CAMK2B GYPE CASP5 OR52R1 NQO1 OR11H7 ESYT1 ZC3H10
CD101 OR8H1 FFAR2 ABCB4 MAGEH1 BCHE CHURC1-FNTB PDS5B LRRC31 RBMXL3 DEFB121 UQCC6 EXOC6 S100G TTC5 NR2E3 MS4A2 IDH3B LHFPL1 FTO ZNF91 NOAZFP H2BN1 GPR34 TDRD6
UMPS INSYN2B AGL LAMC2 VWDE NUF2 OR51F1 TAF11L14 TAL2 SNRNP200 PGLS GPATCH2L OR1E1 CLRN3 ADPRH LIMS3 SLFN11 MED17 TEX13D SPOCK1 OR1J1 OR5H1 ANKRD30B DHFR2 CYSLTR1
ABHD10 ZFP69B HNRNPA1L2 MINDY3 NGLY1 NSRP1 AMY2A OR4C46 LCOR TAF15 BLTP1 ERCC1 GTF2I CCL15 PARP15 GJA1 ACTL8 NCOA7 OR7A5 EYA2 OR7C1 MAGEB16 ZBED8 STARD6 TRPC5OS
ZNF99 GAGE12B TANK SERPINI2 ABCB5 APELA SLU7 PTTG1 LGALS13 SPSB4 LAIR2 P2RY13 ARID5B STK32A RAD51AP1 CLK4 SCAND1 H2AC14 EPCIP LRRC17 OR4A5 AP4S1 IFIT1 KRT76 EXOC1L
SLX4IP ZNF224 SFXN1 TNFSF15 LYG2 CTTNBP2 DLC1 DEFB129 FETUB GABPA WDR89 H2BC12L IGFL2 KRT6B SMARCA2 THBS2 IGIP TRIM49 CUBN PPP1R36 LOC100996750 TENT5C NHLH2 MSTN CMSS1
MEA1 LGALS3 SLC15A2 DNAAF4 DRC8 CEP128 OR12D3 OR4S2 TRAPPC5 RPUSD2 LOC105378220 DDC TMEM128 GSDMB NEIL3 ERICH2 FAM114A2 MFAP3 PRAMEF15 OR2B3 GPR141 PKN2 IFNA8 ING3 MALRD1
EIF3CL PTRH2 ITFG1 RPAP2 PTPN2 TMPRSS11D GRM1 SERINC2 HRNR ZNF30 SPATA45 ZNF280A ARHGAP11A GUCA1C KIN PENK DDI2 OLR1 CDK2 KCNRG PIGC REPIN1 PSMB6 ZNF479 OR2M2
IFI16 CNNM3 OR4F29 OR4F21 OR4F16 NFAT5 DNAJC8 OR8H3 OR52W1 FMO1 SPDYA SOX17 PM20D2 ZBTB1 ADD3 MROH9 CCNG1 ALPP HSD17B13 RIT2 TRO SLC39A2 WFDC13 TNIP3 ATF6
SMYD1 KRTAP9-3 ARR3 OR14K1 RPS6KA1 CDH13 PCDHGA10 A1CF OR2Z1 PIK3CA PGLYRP2 SPRY1 OR8G3 FAN1 GLIPR1 RGS1 SIAE EXD2 SREK1 ZNF366 OR10A4 FAM8A1 APOD MMP7 LGALS9C
TCF7L2 LRRC37A3 SPDYE16 TMEM225B SATL1 ZNF711 SLC22A1 STEAP2 KIF1A GPA33 CDC16 OR2K2 ASPM OR10A6 CAPN13 TMSB15B PCDHA1 OR4K15 MPZL3 MITD1 ADGRE3 MRPL30 PGCKA1 MED7 SLC22A13
ZNF800 WDR41 TOMM22 KRCC1 ZNF532 ACMSD KRTAP15-1 NDUFB8 CCDC138 GKN1 OR13C2 DEFB110 NMUR2 MCF2 CYP2B6 MMP1 TTPAL RPS6KA6 OR4C13 DNTT DGCR6L DMXL1 WDHD1 PLEKHB2 LILRB5
SOCS4 RASL12 NXF2B GSDMC BHLHE41 CCL4L2 GNA15 HSF2 RGPD1 CPA4 ZNF181 SLC23A3 GCNT7 WDR76 MFAP1 OR4N5 NLRC4 RAD52 ERC1 OR6K6 TMEM248 MYT1L CWC25 COMMD5 CHMP7
TARP KRTAP9-4 HPSE OR5AN1 POTEB CAPNS2 KLRD1 SLC39A8 ERBB2 IHO1 GALNTL6 SLC17A3 ITM2B ANKRD66 COLEC10 KIFAP3 ANGPTL1 NPFFR1 ORM1 WFDC10A CALHM4 NEB SLC7A13 LGALS8 OR6A2
C4B EPS8 C4A SPATA4 USP17L2 USP17L8 ERC2 EPG5 EIF3E BTBD8 RTL3 C1GALT1C1L LRRC37A2 FHL2 OR10W1 PTBP2 KRTAP9-8 OMG UGT2A3 OR52I1 OR56B4 FLRT3 TMEM140 TRMT11 STOML3
CCL11 OR10H2 PLPP6 RNASEK NPL PRIMPOL MRGPRX4 GLIS3 YAP1 ASB15 PACRG TMPRSS7 CREB5 ZNF221 RNF215 RNF141 ATF7IP2 ZNF268 OR13H1 AKR1B10 ADCY10 TAAR9 ANGPTL3 B4GALT7 LORICRIN
WFDC9 KLF5 OPRM1 ESYT3 ATAT1 ABCB11 IL2RA REG3G DEPP1 PABPC5 CAPN3 KRT6C PPP1R9A ID4 RPS26 GBA3 ALLC CCL4 TEK LYPD5 ZNF283 NXPE3 IDO2 NPIPB6 HEPACAM2
SLFN14 H2BC4 OR5B17 PRPSAP2 BPY2B BPY2 OR52M1 SLCO1A2 BMP10 M6PR SLC25A46 MAPK8 OR10A7 ZNF577 NT5C1A ZFHX4 SLC40A1 PRDX5 GPM6A WDR3 PAFAH1B2 TXNDC15 PCDHA6 CD180 NDST4
USP25 ATP6V1F ARHGEF18 SPADH CYLC2 CCDC59 GIMAP1 GIMAP1-GIMAP5 CBLIF GJE1 ISY1-RAB43 IRAK1BP1 MAGEA9 TAFA4 ZNF85 HECTD2 AGTR2 GLYATL2 GIMD1 VDAC2 APOL5 OR4D6 PPP2CB PLAU ZFP62
TDRD15 HSD11B1 KIF20B GZMK FBXL22 TECTB TSNAX-DT ACTR6 SLC38A3 SLC24A5 FGL2 LCE4A FBP1 PRAMEF26 LEUTX MMP25 CDK8 GNG11 PIWIL2 AKNA DYRK1A KRTAP5-11 RPL10L GABRA2 KCNA6
CCL13 FAM241A ODAPH MAGEA4 SFRP4 E2F5 VIL1 CNOT10 TSPAN19 LRRIQ1 ZDHHC13 TIMM9 KIAA0586 MYL2 FOLR2 PRKCB PFKFB4 DYNAP HPX CHD1L MLNR POLR1A PTCD3 HPGDS FCRL3
SCYGR4 CRLS1 PRKAA2 PLPP3 SPTA1 KLF7 BTNL9 MCHR1 PINK1 CFAP141 TEX46 HAX1 AOC2 NPM2 CTNNB1 ARID1B CLEC2A KRT38 PI15 MBOAT4 NME5 EXOSC8 CEACAM21 FAM177B OR1G1
GMNN FDX1 REP15 GOLGA8H TEC OR52B2 TMEM244 IL23R SLC9C2 TAS2R9 OR4C5 LRRC4C GANC TM6SF1 OR2M7 MGAT4A ARL14 SLC48A1 CCDC38 STRIT1 MORF4L2 RAD51D FNDC8 VN1R2 CSRNP3
OLAH IFITM1 RESF1 KPRP STIM2 KRTAP20-4 OR1E2 CELA1 CES3 PARVB GPR119 CYSLTR2 MRGPRX1 MSGN1 PSMA5 FAM240B DEFB119 MAP3K20 TRIM49D2 SPX OR1N1 OR2T34 TMEM150B RAMACL RUBCNL
KIF5A EFCAB8 HHAT ZNF573 UBL7 ACACA TADA2A DECR1 TRIQK SLC22A5 MUSTN1 LRRC28 TTC23 VCX2 HEY2 WDR13 GPX8 EI24 SLC3A2 SRP72 SCYGR3 MRPL58 SCML1 KRTAP19-8 CLCF1
CLPS PLOD2 OR6F1 GNRH1 GSTM1 GSTM5 HSPB3 CAP1 KRTAP19-2 SIKE1 RWDD4 ZNF454 TMIGD3 ITLN1 LTN1 SSU72L5 TMED3 NAT8 PRR27 PDILT PLAAT2
